# UDP-galactose biosynthetic process

Organism: Candida parapsilosis CDC317
Source: Gene Ontology annotations
Aspect: biological process
Evidence codes: IEA electronic annotation

The chemical reactions and pathways resulting in the formation of UDP-D-galactose, a substance composed of D-galactose in glycosidic linkage with guanosine diphosphate.

Genes annotated directly (2):
- GAL10 (bifunctional UDP-glucose 4-epimerase/aldose 1-epimerase): acts upstream of or within, IEA
- GAL7 (UDP-glucose:hexose-1-phosphate uridylyltransferase): acts upstream of or within, IEA

Identifier: GO:0052574
Synonyms: UDP-alpha-D-galactose biosynthesis; UDP-D-galactopyranose biosynthesis; UDP-D-galactopyranose biosynthetic process; UDP-D-galactose biosynthesis; UDP-D-galactose biosynthetic process; UDP-galactose biosynthesis
Parent terms: is a nucleotide-sugar biosynthetic process; is a UDP-D-galactose metabolic process
